# Pneumonia

Organism: Homo sapiens
Source: DisGeNET, curated associations
Class: Disease or Syndrome

Associated genes (54):
- IL1B (interleukin 1 beta): score 0.60; CTD; 1 papers
- CXCL1 (C-X-C motif chemokine ligand 1): score 0.58; CTD; 1 papers
- CCL2 (C-C motif chemokine ligand 2): score 0.56; CTD; 1 papers
- CCL11 (C-C motif chemokine ligand 11): score 0.55; CTD; 1 papers
- IKBKB (inhibitor of nuclear factor kappa B kinase subunit beta): score 0.54; CTD; 1 papers
- IL18 (interleukin 18): score 0.51; CTD; 1 papers
- ITGB2 (integrin subunit beta 2): score 0.50; CTD; 1 papers
- CCL17 (C-C motif chemokine ligand 17): score 0.50; CTD; 1 papers
- IFNG (interferon gamma): score 0.40; CTD; 1 papers
- IL6 (interleukin 6): score 0.40; CTD; 1 papers
- IL13 (interleukin 13): score 0.40; CTD; 1 papers
- IL17A (interleukin 17A): score 0.40; CTD; 1 papers
- MYD88 (MYD88 innate immune signal transduction adaptor): score 0.40; CTD; 1 papers
- TLR4 (toll like receptor 4): score 0.40; CTD; 1 papers
- TNF (tumor necrosis factor): score 0.40; CTD; 2 papers
- IL33 (interleukin 33): score 0.40; CTD; 1 papers
- TGFB1 (transforming growth factor beta 1): score 0.38; CTD; 1 papers
- HMOX1 (heme oxygenase 1): score 0.37; CTD; 1 papers
- IL4 (interleukin 4): score 0.36; CTD; 1 papers
- CSF2 (colony stimulating factor 2): score 0.35; CTD; 1 papers
- CXCL5 (C-X-C motif chemokine ligand 5): score 0.35; CTD; 1 papers
- SIRT1 (sirtuin 1): score 0.35; CTD; 1 papers
- PARP1 (poly(ADP-ribose) polymerase 1): score 0.34; CTD; 1 papers
- CCL24 (C-C motif chemokine ligand 24): score 0.34; CTD; 1 papers
- AHR (aryl hydrocarbon receptor): score 0.33; CTD; 1 papers
- CXCR2 (C-X-C motif chemokine receptor 2): score 0.33; CTD; 1 papers
- AGT (angiotensinogen): score 0.32; CTD; 1 papers
- CASP1 (caspase 1): score 0.32; CTD; 1 papers
- CD40LG (CD40 ligand): score 0.32; CTD; 1 papers
- IL6ST (interleukin 6 cytokine family signal transducer): score 0.32; CTD; 1 papers
- MYLK (myosin light chain kinase): score 0.32; CTD; 1 papers
- SPP1 (secreted phosphoprotein 1): score 0.32; CTD; 1 papers
- TNFRSF1A (TNF receptor superfamily member 1A): score 0.32; CTD; 1 papers
- EGR1 (early growth response 1): score 0.31; CTD; 1 papers
- CXCR3 (C-X-C motif chemokine receptor 3): score 0.31; CTD; 1 papers
- PF4 (platelet factor 4): score 0.31; CTD; 1 papers
- POMC (proopiomelanocortin): score 0.31; CTD; 1 papers
- CCL8 (C-C motif chemokine ligand 8): score 0.31; CTD; 1 papers
- CCL19 (C-C motif chemokine ligand 19): score 0.31; CTD; 1 papers
- TNFRSF1B (TNF receptor superfamily member 1B): score 0.31; CTD; 1 papers
- CCR2 (C-C motif chemokine receptor 2): score 0.31; CTD; 1 papers
- ABCF1 (ATP binding cassette subfamily F member 1): score 0.30; CTD; 1 papers
- CCR1 (C-C motif chemokine receptor 1): score 0.30; CTD; 1 papers
- CCR6 (C-C motif chemokine receptor 6): score 0.30; CTD; 1 papers
- IL1R1 (interleukin 1 receptor type 1): score 0.30; CTD; 1 papers
- IL2RB (interleukin 2 receptor subunit beta): score 0.30; CTD; 1 papers
- IL5RA (interleukin 5 receptor subunit alpha): score 0.30; CTD; 1 papers
- CXCL9 (C-X-C motif chemokine ligand 9): score 0.30; CTD; 1 papers
- CCL4 (C-C motif chemokine ligand 4): score 0.30; CTD; 1 papers
- CCL7 (C-C motif chemokine ligand 7): score 0.30; CTD; 1 papers
- CCL20 (C-C motif chemokine ligand 20): score 0.30; CTD; 1 papers
- CX3CL1 (C-X3-C motif chemokine ligand 1): score 0.30; CTD; 1 papers
- IL1R2 (interleukin 1 receptor type 2): score 0.30; CTD; 1 papers
- CCR9 (C-C motif chemokine receptor 9): score 0.30; CTD; 1 papers

UMLS: C0032285
